leukocyte chemotaxis involved in inflammatory response
Bos taurus, Gene Ontology annotations

The movement of an immune cell in response to an external stimulus contributing to an inflammatory response.

Identifier: GO:0002232
Parent terms: is a leukocyte migration involved in inflammatory response; is a leukocyte chemotaxis
Aspect: biological process
Evidence codes: IEA electronic annotation; ISS sequence or structural similarity

Genes annotated directly (2):
- ALOX5 (arachidonate 5-lipoxygenase): involved in, IEA
- PTN (pleiotrophin): involved in, ISS
